Organism: Homo sapiens
Source: ChEA3 tissue library, pancreas
Content: genes co-expressed with the factor in samples of this tissue

Co-expressed genes (300):
ZNF527 ZNF765 AP4S1 ZNF419 RPP14 ZNF891 ZNF426 ZNF101 ZBTB8B HYKK NANOG LRRC57 MRPS17P1 GPALPP1 FGGY ZNF665 PUS7L ZNF556 TMEM116 ZNF483 ZNF543 ZNF347 ZNF383 RP11-111M22.2 KIF6
TSPAN10 SLC60A2 PLEKHD1 PDE6A PINLYP RNFT2 ZNF791 TCF23 DNAL1 ZNF844 ARSG SAG CCDC30 CRX ZBTB8A PSPN ZNF19 ZNF793 TMEM192 PPP5D1P CA5A SLC1A6 CYP1A2 ZNF554 SLC25A16
CYP4F8 TSEN2 NPHP1 CFAP97D1 CCL16 C2orf92 ZNF26 KCNG4 RYR3 MTO1 AGO3 CFAP74 INPP5B NMNAT1 SEPTIN7P2 RPS6KA5 SYNPO2L ZNF70 ZNF713 METTL6 FEM1A ZNF283 ZNF264 ZNF490 ZNF506
MORN3 CRYBB2P1 ZNF382 TVP23C ATP1A4 TMEM266 HAMP TRIM73 ZNF549 FAM227A ASB3 DRAXIN CCDC122 RP11-153I24.5 ZNF273 SFXN2 L2HGDH DRC8 FAM221A OPHN1 ZNF675 AC073065.3 DMAC2L OR7D2 ABHD1
ADGRD2 ZNF121 EFCAB11 NPFFR1 MDM4 ZNF788P HERC2P8 IFT38 TIMM23B TIGD1 CCDC27 ZNF250 GTF2IRD2 MSANTD1 SPATA17 SENP5 BCAS4 GFOD2 MTPAP IDO2 ZNF8 TCTN1 COX18 PCBD2 TAF8
C4orf36 KLHL33 CSPG4P12 KCTD19 H4C16 CEACAM22P CTD-2554C21.2 PCDHGA6 C12orf76 HLA-DQA1 ASPA TYW5 ZNF529 CTCFL XKR4 SLC52A1 RP11-307A17.2 SUGT1 FCAR CNKSR3 TOR1AIP2 HERC2P5 SCAI PXMP4 LRIG2
YAF2 SMG1P7 HINFP ZNF674 GLIPR1L2 XPNPEP3 SFT2D2 ZBTB37 IGHVII-30-43 USP8 TULP4 GK5 MAS1 C5AR2 TTC16 ZNF225 NIBAN3 CATSPERG SLC13A4 CFAP69 DNAAF1 IL12RB1 WDPCP CD300LG N4BP2L2
ACBD7 DLEU1 ZNF570 RIMS2 CLN5 TCEANC2 YIPF4 HELB ZBTB3 NPAP1 TRMT9B METTL2B ZNF814 ZNF470 GSTZ1 RAD51D ZNF439 DFFB NRSN1 CHST12 ZNF620 GLB1L3 PIGL C17orf75 ANKRD36BP2
SLC24A4 GSTO2 SLC51A ZNF562 EFCAB6 MYO15A KANSL1L MYCBPAP GTF2IP7 PAAF1 ZNF766 ZNF431 ZNF611 LPO MGAT4C PCDHA9 ACSL6 ODF2L FAM47E EXOSC6 MOBP WHAMMP3 ZNF829 DDHD1 LDHAL6CP
FAM186A COLEC12 ZNF280D ATP6V0A2 MCF2L2 XKR5 KIR3DX1 TMEM78 TVP23A GRM6 SGK3 INO80C RPS6KL1 RP11-124L9.2 CYP20A1 ABCC9 DNAAF4 RIMBP3C GTF2H2 LRRC2 ZNF835 PPEF2 SLC35E3 C5orf63 GABPB2
GPR37L1 IRGQ PLCG2 ZNF451 ZC3H12D TMEM212 ZNF519 ZC3H8 GUSBP2 CACNB4 ZNF548 SLC25A45 RP11-124L9.1 ADIPOQ CYSLTR1 DACT3 EFCAB12 PARP15 MEIOC HTN1 SLC27A5 KCNV1 SCAND2P BORCS8 ADRA1A
ZNF445 FBXW12 GOSR1 SPRYD4 LRRC74B NUBPL OPRM1 FER1L5 DCDC1 ULK4 PRXL2C FTO ZNF460 STRC ALOX12P2 GNRHR2 EFHC1 IRAK1BP1 ZNF345 LCLAT1 ZSCAN5A RPL23AP82 SLC35A3 ZNF774 RP11-176H8.1

Transcription factor: ZNF557 (zinc finger protein 557)
